response to vitamin E
Homo sapiens, miEAA, miRPathDB GO Biological process mature

microRNAs (4):
- hsa-miR-34c-5p
- hsa-miR-155-5p
- hsa-miR-96-5p
- hsa-miR-138-5p
